Organism: Danio rerio
Source: Alliance of Genome Resources disease annotations
Evidence codes: IEA electronic annotation; TAS traceable author statement

Associated genes (1):
- fgfr3 (fibroblast growth factor receptor 3): implicated, TAS (zf3389) PMID:32641982; TAS (zf3388) PMID:32641982 | implicated via orthology, IEA based on FGFR3 (Hsa)

Disease: camptodactyly-tall stature-scoliosis-hearing loss syndrome
A syndrome characterized by camptodactyly, tall stature, scoliosis, and hearing loss that has material basis in partial loss of function in the FGFR3 gene on chromosome 4p16.
Identifier: DOID:0111160
Synonyms: camptodactyly, tall stature, and hearing loss syndrome; CATSHLS; CATSHL syndrome; FGFR3-RELATED CATSHL SYNDROME
Parent terms: is a autosomal genetic disease; is a bone development disease; is a syndrome; is a Hearing Loss; is a Congenital Hand Deformities
